# Isolated cleft lip

Organism: Homo sapiens
Source: Orphanet rare diseases and associated genes

Isolated cleft lip is a fissure type embryopathy extending from the upper lip to the nasal base.

Associated genes (5):
- IRF6 (interferon regulatory factor 6): major susceptibility factor, PMID:17438386
- MSX1 (msh homeobox 1): major susceptibility factor, PMID:12807959
- NECTIN1 (nectin cell adhesion molecule 1): major susceptibility factor, PMID:16674562
- TAF11 (TATA-box binding protein associated factor 11): disease-causing germline mutation(s), PMID:39727181
- TP63 (tumor protein p63): major susceptibility factor, PMID:16740912 PMID:21567929

Identifier: ORPHA:199302
Parent terms: is a Cleft lip with or without cleft palate
